microRNA set: SETX
Species: Homo sapiens
Database: miEAA, miRTarBase mature

microRNAs (16):
- hsa-miR-125a-3p
- hsa-miR-18a-3p
- hsa-miR-24-3p
- hsa-miR-2467-5p
- hsa-miR-335-5p
- hsa-miR-377-3p
- hsa-miR-3934-3p
- hsa-miR-3934-5p
- hsa-miR-432-5p
- hsa-miR-4477b
- hsa-miR-4694-5p
- hsa-miR-485-3p
- hsa-miR-539-5p
- hsa-miR-541-5p
- hsa-miR-586
- hsa-miR-764
